Odontohypophosphatasia
Homo sapiens, Orphanet rare diseases and associated genes

A particular form of hypophosphatasia (HPP) characterized by reduced activity of unfractionated serum alkaline phosphatase, premature exfoliation of primary and/or permanent teeth and/or severe dental caries, in the absence of skeletal system abnormalities.

Identifier: ORPHA:247685
Parent terms: is a Hypophosphatasia; is a Rare disease with odontological manifestation

Associated genes (1):
- ALPL (alkaline phosphatase, biomineralization associated): disease-causing germline mutation(s) (loss of function), PMID:10737975 PMID:17916236 PMID:20301329
